HHEX (hematopoietically expressed homeobox)
Homo sapiens, ChEA3 tissue library, circulatory

Content: genes co-expressed with the factor in samples of this tissue

Co-expressed genes (300):
ERG, HOXA9, FGD5, SOX7, CLEC14A, ESAM, PRXL2A, SPNS2, TAL1, CCNJ, TAMALIN, BEND7, GIMAP1, ZSCAN16, FAM43A, MFNG, ECSCR, MANSC1, RHOJ, SNCA, TCN2, IGF2BP1, BEX4, CAVIN2, MTUS1,
DIPK1B, CTBP2, BMX, TIPE1, SHE, RAB15, TIE1, PALMD, ZCCHC3, PARVB, ZNF521, SHROOM2, PRICKLE1, TMEM88, HOXA2, FAM78A, BCL6B, CDH5, EXOC6, GMPR, GIMAP8, PRCP, HOXD4, ZMYND8, HOXA10,
CSNK2A2, DAPK1, ST6GAL1, RTL10, HOXD8, RGL2, C1orf115, GIMAP2, ARAP3, BMP4, PURG, FAM124B, LRRC70, ARHGEF15, LYL1, PRPSAP1, DMTN, MAP3K11, SOX18, CCDC88C, AC255361.1, HOXA11, F11R, FRMD4B, ANP32A,
ADCY4, RASIP1, PIR, TRAF7, MYRIP, PECAM1, MDFI, CLEC1A, HIP1R, CCNJL, TXNDC5, LATS2, EDN1, REPIN1, MARCKSL1, TMEM39B, NOS3, ASH2L, HTR1B, BMP6, MAML3, VWF, STX3, GATA2, PBX2,
SNCAIP, NSMCE4A, SH2B3, MAP3K3, TGFBRAP1, ZCCHC18, PRKCH, PDGFB, TSPAN18, CPPED1, CYTH2, ZC4H2, AC009336.19, HOXA5, GIT1, ZNF608, GIMAP6, FBLIM1, CCM2L, PROCR, TLE2, SIPA1, RP11-506K19.1, GRAP, WASF2,
ALDH1A2, ZNF618, FLI1, CNRIP1, NXN, GPR143, MMRN2, S1PR1, HOXA6, EGFL7, TRIM5, STYK1, SEC14L1, HOXA7, GNAI2, RALB, MYCT1, SLC29A1, ZNF496, HLA-E, MEX3A, ARVCF, BLMH, GNG11, ARHGAP17,
SMAD1, NRROS, ADAM15, WWC3, TM4SF1, SEMA6C, LRRC8C, ISL1, PLCG1, CTCF, LMO2, ICAM2, CYRIA, EHD4, PRKD2, BCR, MAP4K2, CASP10, C17orf58, RGS12, SLC45A3, MERTK, FAM174B, TEAD2, TMCC3,
HOXA4, MAPRE2, ELK3, IL3RA, INKA1, MMRN1, KIF26A, TRIM47, UBE2Q1, EFNB2, HOXB7, MDK, BFSP1, HMGN2P15, ALDH1A1, INPP5D, PPM1F, APH1A, C1QTNF5, PPP2R2A, TMEM44, SLAIN1, KIAA1671, IPO11, DCAF12L1,
TSPAN14, RAPGEF1, EPHB2, RGS3, VASH1, NRARP, MTA3, TNFRSF11A, EFEMP1, ECE1, UBE2R2, CD109, CYP26A1, SPTLC2, TEK, COL18A1, ROBO4, FAM107B, TMEM255B, GIMAP4, TAOK2, SH2D3C, FRAT2, LPCAT2, MYO6,
RBMX, CPNE2, RP11-864I4.1, WSCD1, YTHDF2, S100A16, SH3TC1, PPP1R3B, L3MBTL3, EPHB4, SLC25A29, THSD1, NHSL2, LIMD2, LBR, NINL, SHROOM4, GIPC2, FRAT1, DAB2IP, TGM2, CASP12, TXNRD2, LRIG3, STAU1,
HIP1, F2R, CBX2, TDRD10, C1orf226, PIM3, DACH1, CLDN7, MED12, MYO5C, CAV1, USHBP1, FKBP1A, NBEAL2, NYNRIN, CASP6, CCDC121, KLHL4, BCAR1, SCARF1, NUP62, CMIP, MTA1, SMARCD1, CGNL1,
CEP68, GBGT1, EML3, CPT1A, TBX1, WRNIP1, CRIP2, THBS1, INPP1, NNAT, PLD2, USP48, DOCK6, ACIN1, GRAMD1C, CALCRL, ST6GALNAC3, VAMP5, OSBP2, ARRB1, CAPN11, TP53, HAUS4, HNRNPUL1, SKAP2
